Organism: Xenopus tropicalis
Source: Alliance of Genome Resources disease annotations
Evidence codes: IEA electronic annotation

Associated genes (1):
- mfsd2a (major facilitator superfamily domain containing 2A): implicated via orthology, IEA based on MFSD2A (Hsa)

Disease: primary autosomal recessive microcephaly 15
A primary autosomal recessive microcephaly characterized by impaired intellectual development with poor speech, progressive microcephaly, and appendicular spasticity that has material basis in homozygous or compound heterozygous mutation in the MFSD2A gene on chromosome 1p34.
Identifier: DOID:0070277
Synonyms: MCPH15; MFSD2A-RELATED CONDITION; NEDMISBA; neurodevelopmental disorder with progressive microcephaly, spasticity, and brain imaging abnormalities
Parent terms: is a autosomal recessive primary microcephaly
